GO term: embryonic viscerocranium morphogenesis
Species: Sus scrofa
Database: Gene Ontology annotations
Description: The process in which the anatomical structures of the viscerocranium are generated and organized during the embryonic phase. The viscerocranium is the part of the skull comprising the facial bones.
Identifier: GO:0048703
Synonyms: embryonic pharyngeal skeleton morphogenesis
Parent terms: is a embryonic morphogenesis; part of embryonic cranial skeleton morphogenesis
Aspect: biological process
Evidence codes: IBA biological aspect of ancestor; IEA electronic annotation

Genes annotated directly (3):
- MTHFD1L (methylenetetrahydrofolate dehydrogenase (NADP+ dependent) 1 like): involved in, IEA
- LHX1 (LIM homeobox 1): involved in, IEA
- NIPBL (NIPBL cohesin loading factor): involved in, IBA
